HSPA1B
Homo sapiens, miEAA, NPInter mature

microRNAs (90):
hsa-miR-101-3p, hsa-miR-106b-3p, hsa-miR-10b-3p, hsa-miR-1226-3p, hsa-miR-125b-5p, hsa-miR-1276, hsa-miR-1279, hsa-miR-1283, hsa-miR-1292-5p, hsa-miR-130b-3p, hsa-miR-140-3p, hsa-miR-142-3p, hsa-miR-143-3p, hsa-miR-144-3p, hsa-miR-146b-5p, hsa-miR-149-3p, hsa-miR-15a-3p, hsa-miR-15b-3p, hsa-miR-16-1-3p, hsa-miR-181a-3p, hsa-miR-181c-3p, hsa-miR-183-3p, hsa-miR-186-3p, hsa-miR-193b-3p, hsa-miR-195-3p,
hsa-miR-221-3p, hsa-miR-223-3p, hsa-miR-25-3p, hsa-miR-302b-3p, hsa-miR-302c-3p, hsa-miR-302d-3p, hsa-miR-3065-3p, hsa-miR-30a-3p, hsa-miR-30b-3p, hsa-miR-30c-1-3p, hsa-miR-30d-3p, hsa-miR-30e-3p, hsa-miR-3133, hsa-miR-3143, hsa-miR-3145-3p, hsa-miR-3160-3p, hsa-miR-3163, hsa-miR-3194-5p, hsa-miR-324-3p, hsa-miR-326, hsa-miR-328-3p, hsa-miR-330-3p, hsa-miR-331-3p, hsa-miR-335-3p, hsa-miR-339-5p,
hsa-miR-340-3p, hsa-miR-34a-3p, hsa-miR-34c-3p, hsa-miR-361-3p, hsa-miR-378a-5p, hsa-miR-380-3p, hsa-miR-424-3p, hsa-miR-425-5p, hsa-miR-4262, hsa-miR-449a, hsa-miR-449b-3p, hsa-miR-455-3p, hsa-miR-487b-3p, hsa-miR-495-3p, hsa-miR-497-3p, hsa-miR-505-3p, hsa-miR-518a-3p, hsa-miR-520d-3p, hsa-miR-524-3p, hsa-miR-527, hsa-miR-543, hsa-miR-545-3p, hsa-miR-548d-3p, hsa-miR-548p, hsa-miR-548x-3p,
hsa-miR-561-3p, hsa-miR-567, hsa-miR-570-3p, hsa-miR-576-3p, hsa-miR-590-3p, hsa-miR-600, hsa-miR-606, hsa-miR-615-3p, hsa-miR-652-3p, hsa-miR-664a-3p, hsa-miR-7-1-3p, hsa-miR-7-2-3p, hsa-miR-744-3p, hsa-miR-877-3p, hsa-miR-944
